Gene set: Gastroesophageal_junction
Species: Homo sapiens
Database: Enrichr library Jensen TISSUES
Set type: genes or proteins expressed in a tissue or cell type
Resource: http://tissues.jensenlab.org/

Genes (14):
- ATP12A (ATPase H+/K+ transporting non-gastric alpha2 subunit)
- ATP4A (ATPase H+/K+ transporting subunit alpha)
- CDX2 (caudal type homeobox 2)
- EGFR (epidermal growth factor receptor)
- ENOSF1 (enolase superfamily member 1)
- ERBB2 (erb-b2 receptor tyrosine kinase 2)
- ERLEC1 (endoplasmic reticulum lectin 1)
- ISLR2 (immunoglobulin superfamily containing leucine rich repeat 2)
- KRT7 (keratin 7)
- PTS (6-pyruvoyltetrahydropterin synthase)
- SLC35E3 (solute carrier family 35 member E3)
- SMUG1 (single-strand-selective monofunctional uracil-DNA glycosylase 1)
- TP53TG1 (TP53 target 1)
- WWOX (WW domain containing oxidoreductase)
